Gene set: neonatal short-limb short stature
Species: Homo sapiens
Database: Harmonizome dataset HPO Gene-Disease Associations
Description: A type of short-limbed dwarfism that is manifest beginning in the neonatal period. (Human Phenotype Ontology, HP_0008921)
Link: http://compbio.charite.de/hpoweb/showterm?id=HP:0008921
Set type: phenotype
Association: gene-phenotype associations by mapping disease genes to disease phenotypes
Measurement: association by data aggregation

Genes (9):
- COL1A1 (collagen type I alpha 1 chain)
- COL1A2 (collagen type I alpha 2 chain)
- COL2A1 (collagen type II alpha 1 chain)
- EVC (EvC ciliary complex subunit 1)
- EVC2 (EvC ciliary complex subunit 2)
- FGFR3 (fibroblast growth factor receptor 3)
- RMRP (RNA component of mitochondrial RNA processing endoribonuclease)
- SLC26A2 (solute carrier family 26 member 2)
- SOX9 (SRY-box transcription factor 9)
